microRNA set: Tbcel
Species: Mus musculus
Database: miEAA, miRTarBase mature

microRNAs (1):
mmu-miR-425-5p
